cell communication
Rattus norvegicus, Gene Ontology annotations

Any process that mediates interactions between a cell and its surroundings. Encompasses interactions such as signaling or attachment between one cell and another cell, between a cell and an extracellular matrix, or between a cell and any other aspect of its environment.

Identifier: GO:0007154
Parent terms: is a cellular process
Child terms with annotated genes: signal transduction (5497); cell-cell signaling (672); axon target recognition (4); cell communication by chemical coupling (3); cell communication by electrical coupling (12); transmission of nerve impulse (86); extracellular matrix-cell signaling (6); cell communication involved in cardiac conduction (34)
Aspect: biological process
Further genes annotated only to more specific terms: 5789
Evidence codes: IDA direct assay; IEA electronic annotation; ISO sequence orthology; ISS sequence or structural similarity

Genes annotated directly (2):
- Enpp5 (ectonucleotide pyrophosphatase/phosphodiesterase family member 5): involved in, IDA PMID:12927778
- Nf1 (neurofibromin 1): acts upstream of or within, ISO | involved in, ISS

Genes annotated directly: involved in, IEA (53):
Frem1, Cacna1d, Gjc1, Adgrv1, Itgb4, Pdgfb, Gjd2, Gjc3, Tspan32, Gja10, Slc8a3, Gje1, Efna4, Gjd4, Slc8a2, Gjb4, Efna2, Jag1, Gjd3, Efna5, Gjb5, Acvr2b, Grm4, Jag2, Fras1,
Gpr176, Ptchd1, Grm8, Gja8, Gjb3, Dll4, Pirb, Grm6, Ghrl, Dll1, Gja5, Gja4, Grm7, Gja3, Rab11fip2, Gja6, Fshb, Gja1, Gjb1, Atp1a2, Slc8a1, Frem3, Gjc2, Gjb6, Frem2,
Nos1, Gjb2, Acvr2a
